# let-418 (Protein let-418)

Organism: Caenorhabditis elegans
Source: GTRD 18.06
Method: at least one ChIP-seq meta-cluster of the factor in the promoter, -1000 to +100 bp from the transcription start site

Bound genes (871):
21ur-10250, 21ur-10334, 21ur-1041, 21ur-10800, 21ur-1133, 21ur-11432, 21ur-11589, 21ur-11598, 21ur-11836, 21ur-12279, 21ur-12373, 21ur-13102, 21ur-13200, 21ur-13410, 21ur-13424, 21ur-13458, 21ur-138, 21ur-13837, 21ur-14318, 21ur-14718, 21ur-14806, 21ur-15225, 21ur-15419, 21ur-15588, 21ur-16,
21ur-1697, 21ur-1815, 21ur-2072, 21ur-2369, 21ur-2599, 21ur-2674, 21ur-2771, 21ur-3175, 21ur-4612, 21ur-4914, 21ur-5975, 21ur-6138, 21ur-6369, 21ur-6651, 21ur-6681, 21ur-692, 21ur-7749, 21ur-7809, 21ur-7825, 21ur-7887, 21ur-8297, 21ur-8660, 21ur-8898, 21ur-9200, 21ur-9313,
21ur-932, 21ur-963, 21ur-9650, 21ur-9674, abcf-2, acs-19, adm-2, AH10.2, aka-1, alg-2, alg-5, ant-1.1, ari-1.4, atad-3, atf-6, atp-1, B0019.2, B0250.12, B0250.16, B0250.17, B0348.10, B0365.10, B0399.t10, B0399.t13, B0399.t14,
B0399.t5, B0454.16, B0454.26, B0454.5, B0491.t1, B0491.t2, B0546.4, baf-1, BE0003N10.5, BE0003N10.t1, BE0003N10.t2, BE0003N10.t3, BE0003N10.t4, BE0003N10.t5, BE0003N10.t6, best-13, best-8, bmy-1, brc-1, C02B4.3, C02B4.9, C02B4.t1, C05D2.12, C05D2.13, C06A1.4,
C07A9.14, C07E3.15, C08B11.13, C08E8.10, C08E8.13, C08E8.14, C08E8.6, C08E8.8, C09E7.7, C09H10.11, C09H10.13, C10G8.9, C13A10.5, C14B1.2, C16D9.10, C16D9.13, C17H12.32, C17H12.35, C18A3.12, C18A3.14, C25F9.t1, C25F9.t2, C25F9.t4, C26C6.12, C30F2.6,
C32D5.8, C33B4.4, C34B4.2, C34C12.2, C35B1.t1, C36B1.11, C36F7.26, C36F7.8, C37A5.11, C37A5.13, C37A5.14, C37A5.t1, C37H5.15, C37H5.16, C37H5.5, C39B5.5, C43D7.14, C44B11.1, C44B12.12, C46C2.12, C47A10.t4, C47G2.4, C47G2.6, C50A2.t2, C53C11.4,
C54C6.8, C54E10.t5, C54E10.t6, C55A6.1, C55A6.10, cas-1, ccar-1, ccch-1, ccep-135, cdc-42, cebp-1, ceh-39, cept-2, cert-1, cgh-1, chd-3, cids-2, clec-126, clec-169, cmtr-1, cnb-1, cnk-1, col-104, col-52, col-63,
cox-5A, cox-5B, cox-6B, cpr-9, crml-1, cyc-2.1, D1007.15, D1046.11, D1046.6, D1046.t1, D2024.14, D2024.15, ddb-1, ddp-1, ddx-35, din-1, dip-2, dmd-3, dna-2, dnj-13, dnj-15, dohh-1, dpy-22, dpy-27, drr-2,
DY3.10, dyf-3, dys-1, E04F6.6, ears-2, eat-6, ech-2, ego-2, egrh-2, elks-1, eme-1, enpl-1, ensa-1, erp-44.1, exc-6, F07C6.5, F08A8.10, F08G12.3, F09C8.2, F09C8.4, F09E5.11, F09E5.18, F10D2.13, F11A10.9, F13B12.1,
F13C5.2, F13H8.8, F14B6.8, F14B6.t2, F15D3.9, F15G9.5, F16A11.9, F19B6.3, F20D12.10, F25D1.10, F25D1.11, F26E4.14, F26E4.16, F28C1.14, F28H6.6, F29F11.15, F29F11.8, F30H5.4, F31F7.5, F31F7.6, F32D8.13, F33A8.11, F33H2.3, F35F11.4, F36A2.7,
F36D1.16, F36D1.8, F36H1.17, F38A1.17, F38B7.15, F38B7.16, F40B5.2, F42G2.10, F42G2.t1, F44B9.11, F44E5.14, F44E7.13, F44E7.17, F44E7.4, F44E7.5, F45H7.10, F46B6.15, F46H5.2, F46H5.3, F47F6.12, F47G4.11, F48E8.8, F53A10.2, F53C11.4, F53C11.5,
F53G2.10, F54A3.10, F54A3.5, F54A3.7, F54D12.15, F54D12.21, F54D12.9, F54D5.18, F54D5.22, F54D5.9, F55A11.10, F55A11.11, F55A11.13, F56F3.10, F56F3.11, F57F5.t1, F57G8.13, F57G8.t3, F58A3.6, F58D5.t1, F58F6.t1, F58G1.11, F58G1.2, F59A1.17, F59A1.t7,
F59A7.8, F59C6.18, F59C6.19, fahd-1, famh-136, fbxa-76, fbxa-77, fbxb-100, fbxb-106, fbxo-11.2, frm-8, gba-2, gbas-1, gcy-33, gcy-35, gei-1, gex-4, glb-31, gln-3, gmeb-1, gsox-1, gsp-1, gstk-1, H01A20.4, H06I04.11,
H06I04.12, H06I04.t1, H10E21.1, H14E04.6, H14E04.8, H17B01.t1, H17B01.t2, H28G03.7, H28G03.9, H37A05.5, hil-5, his-67, his-68, hlh-11, hlh-30, hlh-33, hmp-1, hrpr-1, hsp-3, hsp-4, hsp-6, hsp-60, hst-6, idh-1, ifet-1,
ift-43, imp-2, ints-4, inx-7, irld-50, jip-1, K01G5.10, K02A4.4, K02A4.9, K02A4.t1, K02B9.6, K02B9.9, K02C4.2, K02C4.8, K04G2.14, K04G7.1, K07A9.6, K07C10.2, K07D4.1, K07D4.2, K08A2.9, K08A8.4, K08A8.8, K08F11.6, K08F11.7,
K10C3.4, K10C3.8, K11H12.12, K11H12.13, K11H12.8, K11H12.t1, K12H4.5, K12H6.14, K12H6.15, kbp-5, kin-35, larp-5, lem-4, lep-2, let-418, let-607, lido-7, lido-8, lin-23, lin-36, lin-42, lin-46, lin-9, linc-1, linc-27,
linc-4, linc-42, linc-8, linc-93, lir-3, lron-14, lst-4, lsy-13, lsy-2, M01E10.4, M01G5.10, M01H9.3, M03D4.78, M04B2.11, M04B2.12, M04B2.13, M04F3.2, M163.1, M163.17, M18.6, M57.t1, M70.10, M70.6, M70.8, M70.9,
madf-2, madf-9, mai-2, maph-1.2, math-45, mboa-3, mcm-3AP, mcrs-1, mdl-1, meic-1, mek-1, mel-46, mep-1, mgrn-1, mir-253, mir-51, mir-52, mir-8186.2, mmab-1, mnk-1, mog-4, mrck-1, mrpl-23, mrpl-46, mrpr-1,
mrps-23, mtm-5, nbs-1, ndk-1, ndnf-1, ndua-13, nduc-2, ndx-1, nep-18, nft-1, nhr-191, nhr-193, nhr-65, nhr-80, nipi-3, nlp-21, nlp-24, nmat-2, nrde-2, nspf-1, nspg-8, nssp-12, nssp-72, nuo-1, oac-1,
obr-1, osgn-1, ostb-1, paa-1, pab-1, pab-2, pas-5, patr-1, pccb-1, pck-2, pcrg-1, pde-1, pde-6, pdhb-1, pdi-1, pdtf-1, pfd-3, pfn-2, phf-34, phip-1, piit-1, pinn-4, plrg-1, plx-1, polh-1,
popl-4, ppm-1.A, pqn-87, pqn-94, prdx-2, prp-40, prx-1, ptr-22, R01B10.7, R05C11.4, R05G6.5, R06B10.8, R06C1.10, R06C1.8, R07G3.14, R11A5.6, R12B2.7, R13G10.5, R148.5, R148.t3, R148.t4, R186.3, R186.8, rab-14, rab-5,
ras-1, rexd-1, rga-8, rilp-1, rimb-1, rncs-1, rpa-2, rpb-6, rpl-15, rpl-18A, rpl-3, rpl-30, rpl-35, rpl-36A, rpl-7A, rps-15A, rps-28, rps-3A, rrn-3.1, ruvb-1, sap-140, sas-5, sax-7, scc-2, sec-61.G,
seip-1, selt-1.1, sem-5, set-16, set-21, sfxn-1.2, skn-1, skpt-1, slc-17.6, slc-36.2, slcr-46.2, smf-3, smi-1, smr-1, sms-2, snpc-3.4, snrp-40.1, snx-1, snx-13, spt-4, srab-12, srh-128, srpr-1.1, srpr-2.2, sru-41,
srw-81, srx-11, srx-14, ssup-72, str-93, sucl-1, sup-6, sup-9, swah-1, swsn-1, swsn-7, syf-2, sym-4, T03F7.14, T03F7.8, T04C4.2, T04D3.5, T06D8.11, T06D8.17, T06G6.14, T07D10.10, T07D3.12, T08B2.13, T08B2.14, T08B2.t1,
T08B6.64, T08D2.11, T09B9.4, T13B5.11, T16D1.t1, T19E7.22, T19E7.25, T19E7.26, T20B12.12, T20F10.2, T22C1.1, T24A11.5, T24B8.10, T24B8.22, T26A8.6, T26C11.10, T26E3.14, T26E3.16, T26H2.15, T27A1.8, T27A1.9, T27E9.2, T28F4.1, tag-342, tars-1,
tasp-1, tba-7, tbc-14, tent-5, tlk-1, tofu-1, trap-1, ttr-24, ttr-25, tut-2, ubc-19, ubc-3, ubc-6, ubc-9, ubq-1, ubr-5, ufd-2, ugt-34, ugt-40, unc-112, unc-115, unc-33, unc-73, unc-84, unc-85,
uncp-18, usp-39, usp-4, vab-19, vdac-1, vha-13, W02A11.t1, W03C9.9, W03D8.13, W03D8.3, W06H8.12, W06H8.14, W06H8.17, W08G11.6, W09C5.12, W09C5.15, W09G3.13, W10D9.3, wago-4, wdr-23, wts-1, xpf-1, Y105C5A.1268, Y105C5A.1272, Y105C5B.19,
Y110A2AL.17, Y110A2AL.t2, Y113G7B.t1, Y116A8A.10, Y116F11A.3, Y119C1B.10, Y119D3B.24, Y119D3B.t1, Y17D7A.5, Y17G9B.5, Y22D7AL.10, Y22D7AL.17, Y22D7AL.18, Y22D7AL.19, Y22D7AL.6, Y22D7AL.t4, Y22D7AL.t5, Y22D7AL.t6, Y22D7AR.3, Y23H5B.10, Y23H5B.13, Y23H5B.7, Y24D9A.10, Y24D9A.9, Y26G10.t3,
Y32G9A.3, Y34B4A.15, Y34B4A.7, Y37A1B.330, Y37A1B.331, Y37A1B.332, Y37A1B.337, Y37E3.20, Y37E3.29, Y38F2AR.14, Y38F2AR.3, Y39A1A.28, Y39B6A.27, Y39B6A.29, Y39B6A.37, Y39B6A.41, Y39B6A.43, Y39B6A.5, Y39B6A.69, Y39B6A.70, Y39B6A.82, Y39B6A.83, Y39B6A.t8, Y39G8C.10, Y39G8C.11,
Y39G8C.13, Y41C4A.29, Y41C4A.31, Y41D4A.4, Y41D4A.6, Y41D4B.4, Y43F8B.1, Y43F8B.20, Y43F8C.18, Y43F8C.22, Y43F8C.6, Y43F8C.t4, Y47C4A.t2, Y47D3B.23, Y47D3B.24, Y48E1B.3, Y48E1C.1, Y48G10A.2, Y48G1C.8, Y48G9A.17, Y48G9A.9, Y49A10A.2, Y49F6B.16, Y49F6B.17, Y50D7A.10,
Y50D7A.15, Y51A2B.12, Y51A2B.14, Y51A2D.1, Y51A2D.13, Y51A2D.8, Y51H4A.939, Y51H7C.19, Y51H7C.25, Y51H7C.26, Y51H7C.39, Y51H7C.40, Y53C10A.20, Y53F4B.47, Y53G8AL.3, Y53G8AL.4, Y53G8B.1, Y53G8B.2, Y53G8B.3, Y53G8B.t3, Y53G8B.t4, Y53G8B.t5, Y53G8B.t7, Y53G8B.t9, Y53H1C.10,
Y53H1C.11, Y53H1C.3, Y53H1C.5, Y53H1C.6, Y54E10A.27, Y54E10A.29, Y54F10BM.9, Y54G11A.3, Y54G2A.26, Y54G2A.50, Y54G2A.68, Y54G2A.69, Y54G9A.5, Y55D5A.10, Y55D5A.9, Y55F3AM.23, Y55F3AM.5, Y55F3BR.1, Y55F3BR.11, Y55F3BR.13, Y55F3BR.14, Y55F3BR.17, Y55F3BR.2, Y55F3BR.9, Y57A10A.38,
Y59A8B.37, Y59A8B.t1, Y59A8B.t2, Y59A8B.t3, Y59A8B.t4, Y59A8B.t5, Y59A8B.t6, Y59C2A.2, Y59C2A.3, Y59C2A.4, Y66A7A.7, Y66D12A.3, Y67A10A.14, Y67D2.10, Y67D2.t1, Y67D2.t3, Y69A2AR.t3, Y69H2.10, Y69H2.17, Y69H2.20, Y69H2.22, Y69H2.28, Y69H2.7, Y71A12C.3, Y71F9AM.7,
Y71H2AM.20, Y71H2AM.t1, Y73B3A.26, Y73B3A.27, Y73F8A.1173, Y73F8A.12, Y73F8A.13, Y73F8A.t4, Y75B12B.11, Y75B12B.12, Y77E11A.16, Y80D3A.13, Y80D3A.14, Y80D3A.15, Y82E9BR.26, Y82E9BR.28, Y87G2A.1, Y87G2A.18, Y92C3A.5, Y92C3A.t2, Y92C3A.t3, Y94H6A.12, Y95B8A.6, Y97E10B.12, Y9C9A.111,
ZC15.11, ZC262.7, zen-4, zip-1, zip-11, ZK1053.2, ZK1307.1, ZK154.5, ZK228.t1, ZK265.11, ZK470.2, ZK507.t1, ZK546.18, ZK643.9, ZK688.5, ZK858.6, ZK973.1, ZK973.11, znf-207, ztf-20, ztf-7
